Short stature due to isolated growth hormone deficiency with X-linked hypogammaglobulinemia ORPHA:632
Homo sapiens, Enrichr library Orphanet Augmented 2021

Set type: genes associated with a disease
Resource: http://www.orphadata.org/

Genes (102):
FGR LYN MYO1F CYTIP GAPT ARHGAP30 PTPN6 ITGAM BTK CD37 GMFG GMIP CD244 RNASE6 PTAFR FERMT3 C11orf21 TREML2 NCF4 CD79A GAB3 LCP1 ITGB7 DOK2 SELPLG
TIPE2 CD33 TMC8 VAV1 NCF1B NCF1C LGALS9 APOBR ITGB2 CD300LB LAT2 HCK TASL PIK3R6 ITGAL FCER2 WAS THEMIS2 IFI30 CYTH4 IL2RG ELF4 RGS19 LILRB1 LILRA1
BIN2 PIK3CG DOCK8 CD86 P2RX1 STX11 LILRB2 IKZF1 RHOG CSF2RB HCLS1 EVI2B CD53 DOCK2 PLEK GPSM3 ARHGDIB CTSS ARL11 PTPN7 ALOX5AP NCKAP1L LAPTM5 GPR132 LYL1
DAPP1 STK10 ADGRE5 MYO1G LSP1 NCF2 MNDA DPEP2 NCF1 SIGLEC5 SPI1 TLR8 AC018755 CD48 CD52 RAC2 LY86 SASH3 CD300LF ELF1 CD300C STAP1 DOK3 C19orf38 NMI
NRROS WDFY4
